Disease: familial hemophagocytic lymphohistiocytosis 3
Species: Homo sapiens
Database: Alliance of Genome Resources disease annotations
Description: A hemophagocytic lymphohistiocytosis that has material basis in a mutation of the UNC13D gene on chromosome 17q25.1.
Identifier: DOID:0110923
Synonyms: FHL3; HLH3; HPLH3; UNC13D-RELATED CONDITION
Parent terms: is a autosomal recessive disease; is a Familial Hemophagocytic Lymphohistiocytoses
Evidence codes: IAGP association of genotype and phenotype; IEA electronic annotation

Associated genes (1):
- UNC13D (unc-13 homolog D): implicated, IAGP; IAGP PMID:14622600 | implicated via orthology, IEA based on Unc13d (Mmu)
